# MAP4K2 (mitogen-activated protein kinase kinase kinase kinase 2)

Organism: Homo sapiens
Source: KEA3, ARCHS4.coexp library
Content: genes co-expressed with the kinase across public RNA-seq samples

Co-expressed genes (300):
ABCA7 ABHD17A ABTB1 ACAP1 ACRBP ADAM8 ADCY7 ADGRE5 AKNA ALOX12 ALOX5 ANKRD13D APBB1IP AQP10 ARAP1 ARHGAP25 ARHGAP27 ARHGAP30 ARHGAP4 ARHGAP45 ARHGAP9 ARHGDIB ARHGEF1 ARPC1B ARRB2
ATG16L2 ATP2A3 BANK1 BEND2 BIN2 BLK BTK BTN3A1 CABP5 CARD11 CARD8 CARMIL2 CAVIN2 CCDC69 CCDC88B CCDC88C CCND3 CD22 CD226 CD37 CD53 CD7 CD79A CDKN2D CEACAM3
CFP CLEC1B CMTM5 CORO1A CORO7 CPNE5 CSK CXCR2P1 CYTH1 CYTH4 DAPP1 DDX11L10 DDX11L2 DDX11L9 DEF6 DENND1C DENND4B DGKZ DOCK2 DOCK8 DOK2 DOK3 DPEP2 EFHD2 EML3
ESAM ETS1 EVI2B EVL FAM78A FCHO1 FCMR FERMT3 FGD3 FGR FLI1 FMNL1 FNBP1 FRAT1 FYB1 GFI1B GGTA1P GMIP GNAI2 GP1BA GP1BB GP6 GP9 GPR55 GPSM3
GRAP GRAP2 GRK2 GRK6 H2AC6 HACD4 HCLS1 HDAC10 HLA-A HLA-B HLA-C HLA-E HSH2D ICAM3 IKZF1 IL16 IL17RA IL4R INPP5D ITGA2B ITGAL ITGB2 ITGB3 JAML KCNAB2
KLF13 KLF2 LAPTM5 LAT LCP1 LCP2 LDLRAP1 LGALS12 LILRA2 LIMD2 LIMS1 LPAR5 LRCH4 LRRC25 LSP1 LY6G6F LYL1 LYN MAP3K7CL MAP4K1 MARCHF2 MAX MBNL1 MFNG MIGA2
MINDY1 MIR1199 MLLT6 MMD MOB3A MYO1F MYO1G NAT8B NBEAL2 NCF1 NCF1B NCF1C NCF4 NCK2 NFAM1 NFE2 NIBAN3 NLRC3 NLRC5 NLRP1 NOP53 NRGN NT5M OAZ1 ORAI2
P2RX1 P2RY8 PACS1 PADI4 PARVG PBXIP1 PF4 PF4V1 PGGHG PIK3CD PITPNM2 PLCB2 PLEKHO1 PPBP PPM1F PPM1M PPP1R16B PPP1R18 PPP1R9B PPP6R1 PRAM1 PRKAR2B PRKCB PRKCD PRKD2
PSD4 PSTPIP1 PTCRA PTGS1 PTK2B PTP4A2P2 PTPN18 PTPN6 PTPRCAP R3HDM4 RAB37 RAB43 RAC2 RASA3 RASAL3 RASGRP2 RASGRP4 RASSF5 RBM38 RCSD1 RGS10 RGS14 RGS18 RGS19 RHOG
RILPL2 RIN3 RIPOR2 RNF166 RNF44 RUFY1 S1PR4 SAP25 SASH3 SCGB1C2 SELL SELP SELPLG SEMA4D SEPTIN6 SH3BP1 SHKBP1 SIPA1 SKAP2 SLA2 SLC12A9 SMAP2 SMIM5 SNN SPI1
SPN SPOCK2 SPX STAT5B STAT6 STK10 STK40 STXBP2 SUN2 SUSD3 SYK SYTL1 TAGLN2 TBC1D10C TCF7 TCIRG1 TESPA1 TFEB TGFB1 TLE5 TLN1 TMC6 TMC8 TMEM140 TMEM40
TMEM91 TNFRSF14 TRABD TRAF3IP3 TREML1 TRIM58 TSPAN32 TSPAN33 TUBA8 TUBB1 TYK2 UBA7 UBXN11 UNC13D USF2 VASP WAS WBP2 WHAMMP2 WIPF1 YPEL3 ZAP70 ZDHHC18 ZNF185 ZYX
